# Chromosome 15q13.3 Microdeletion Syndrome

Organism: Homo sapiens
Source: miEAA, HMDD precursor

microRNAs (1):
hsa-mir-211
